GO term: rRNA methylation
Species: Pseudomonas aeruginosa PAO1
Database: Gene Ontology annotations
Description: The posttranscriptional addition of methyl groups to specific residues in an rRNA molecule.
Identifier: GO:0031167
Parent terms: is a rRNA modification; is a RNA methylation
Child terms with annotated genes: rRNA 2'-O-methylation (1); rRNA base methylation (16)
Aspect: biological process
Evidence codes: IBA biological aspect of ancestor; IEA electronic annotation

Genes annotated directly (2):
- ftsJ (cell division protein FtsJ): involved in, IBA
- ksgA (ribosomal RNA small subunit methyltransferase A): involved in, IBA

Genes annotated directly: involved in, IEA (8):
PA4617, PA4004, PA3680, PA4422, PA3048, PA0370, rlmD, PA4627

Further genes annotated to more specific terms (10):
PA3806 PA4420 PA0017 PA0354 PA3840 PA0419 PA5019 rsmG PA4936 PA5071
